BCL11B (Homo sapiens): relations recorded in MSigDB transcription factor motif sets

BCL11B has its expression controlled by AHR; ARNT; CDC5L; CEBPA; E4F1; EGR4; FOXA1; FOXA2; FOXC1; FOXD3; FOXF2; FOXI1; FOXJ1; FOXJ2; FOXL1; FOXO1; FOXO3; FOXO4; FOXQ1; GTF3A; HIF1A; HNF1A; HNF4A; ITGAL; LEF1.
BCL11B has its expression controlled by MAX; MAZ; MECOM; MYC; NR6A1; ONECUT1; PAX3; POU2F1; POU3F2; REPIN1; SOX9; SP1; TAL1; TCF3; TCF4; TFAP4; TFCP2; TP53; VDR; XBP1; YY1; ZEB1; ZNF384.